Organism: Homo sapiens
Source: Enrichr library lncHUB lncRNA Co-Expression
Set type: genes whose expression correlates most with the named gene across public RNA-seq samples
Resource: https://amp.pharm.mssm.edu/lnchub/

Genes (100):
PAK3 CDK5R2 MRAP2 NAPB INA FAIM2 CACNA1B ST8SIA3 CHGA DBH TCEAL6 TMEM63C STMN2 SCG5 GPRASP2 POTEC SCG2 DUSP26 YPEL4 RALYL DUX4 SLC24A2 HCN1 PSD AGBL4
SNAP91 NEFM NYAP1 RIMBP2 SYT4 TUB KCNQ2 KCNH5 ELAVL4 CHRNA3 NDRG4 SYP GPRASP1 CHRNB2 RIC3 SCN3B RUNDC3A AP3B2 RIPPLY2 DKK3 SVOP PHOX2A BEX1 JAKMIP1 GABRG2
CAMK2B ATP1A3 TH TAGLN3 CALM1 KIF1A BEGAIN STH CELF6 APLP1 IDS TMEM130 HNRNPUL2-BSCL2 GREB1L TMEM179 SCN8A BSCL2 USP17L7 GPR22 UNC13A MAPRE3 AKAIN1 ADGRA1 TERF2IP CHGB
CPLX2 DYNC1I1 FRRS1L CELF4 TMOD1 DENND1B TSTD2 TCEAL7 CACNA2D3 RAB3C MAP6 JPH4 SLC8A2 JAKMIP3 FAM163B DISP2 DRD2 NAP1L5 UNC5A ARHGEF9 PRKCE CYB561 DGKK UNC80 CELF3

Gene list: CACNA2D3-AS1
